Organism: Mus musculus
Source: miEAA, miRWalk GO mature

microRNAs (4):
mmu-miR-136-5p mmu-miR-15a-5p mmu-miR-181a-5p mmu-miR-223-3p

microRNA set: GO0036038 tctn b9d complex
